Perrault syndrome 2
Rattus norvegicus, Alliance of Genome Resources disease annotations

A Perrault syndrome that is characterized by sensorineural deafness in both males and females that has material basis in compound heterozygous mutation in the HARS2 gene on chromosome 5q31.

Identifier: DOID:0061117
Synonyms: PRLTS2
Parent terms: is a Perrault syndrome
Evidence codes: IEA electronic annotation

Associated genes (2):
- Hars2 (histidyl-tRNA synthetase 2, mitochondrial): implicated via orthology, IEA based on HARS2 (Hsa)
- Zmat2 (zinc finger, matrin type 2): implicated via orthology, IEA based on HARS2 (Hsa)
